Organism: Homo sapiens
Source: TargetScanHuman 8.0
Method: default predictions from seed matches in 3' UTRs; a lower score predicts stronger repression

Cumulative weighted context++ score -0.4 or lower (211):
BNIP5 RPS6KA5 IMPDH1 CNR1 FMR1 TNFRSF12A PON2 CLIP4 MOB1B COQ10B SLC8A1 SLC31A2 RNF167 ELMOD2 SOX4 SEMA4C DDX3Y TGFBR2 GSKIP MPPED2 BTBD7 TXK RNF145 ZNF772 TCIM
PKNOX1 CCNL1 TGIF1 CHST1 RHOB CLOCK PCLAF LIMCH1 ACBD5 RAB18 GLRA3 IPMK RAB8B ATXN1 ATXN7L1 SYBU RORA MIGA1 GJA1 MFAP3L PLA2G10 SLC25A6 SPTSSB FIBIN SLC9A6
FOXP2 WDR44 GSC TRAK2 DNAI1 SPOCK1 ARRDC3 SBF2 PPP1R13L KPNA6 TOGARAM1 RTN1 GABARAPL1 TMBIM6 ATL2 TIA1 PMEPA1 UBL3 BMPR2 ZMAT3 BEND4 ARPP19 FHL5 MRPL17 PIK3CB
RAI2 DTNA FBXO8 ITGB8 CACUL1 CSRNP3 PRICKLE2 TBC1D25 SLC35F1 NEUROD1 KCNA4 EREG EFNB2 NFIA RGL1 LDAF1 DUT PAK6 C2orf42 RNF11 RAB13 OTUD1 LONRF1 RAP1B SNX17
ZBTB11 BAMBI CCND1 NFIB VMP1 MXD1 PLPPR1 MYLIP KLF10 KBTBD8 PTEN RRAGC DHRS3 ZDHHC7 BNC2 ADSS2 CCM2 SLC24A3 MYCN CAST ID2 GRSF1 DOCK10 RAP1A KCNJ2
ELOVL5 TNFAIP3 MDM4 NAALADL2 ZNF521 EPS15 NBEAL1 SACK1D CTDSPL2 F3 ZBTB18 RNF38 CR2 MYCL KLF7 RBBP8 EDARADD ZNF217 IGFBP3 KIAA2013 ADRB1 PHF13 GET3 ZPLD1 KLF13
WDR20 DHX40 RAF1 ARMC8 ELL2 ESR1 QKI C11orf96 RAB33B DNAJA2 SHCBP1 SGK1 JAZF1 ARFIP1 PFN2 VPS4B BRD10 SRSF6 STOX2 SOCS1 STK26 DNAJC16 ZMYND11 BTF3L4 EMC7
CHIC1 STEAP2 HBP1 E2F8 NDFIP2 ALG2 SOCS3 SIN3B HOMER1 ENPP5 FICD ST3GAL5 ANXA7 PPP1R12A RAP2C PATL1 S1PR1 SYT6 CNTFR COX8C ROR1 ITSN1 SEC63 LDLR TAOK1
PPTC7 ABHD5 C2CD5 WDR45B SYT1 CDS1 CNGA3 RHEBL1 LRP2 KLHL42 FAM114A1

Score from -0.4 to -0.2 (562):
SLC30A7, MBNL1, TRIM33, FRMPD2, EDNRB, PHIP, NDNF, SLC35D1, PCDHAC2, DLX3, ARFGEF3, MBNL2, NMT2, SLC26A4, WAC, TESK2, ZNF711, HPRT1, DCAF8, MACIR, GOLGA8A, ATF2, TPRG1L, GOLGA8G, ELK3,
SOS2, FUT4, CCDC152, ARHGAP1, PPP6R1, PRKAR2A, FOXD4, ZBTB4, EVI5L, ZDHHC23, ATG4D, LHX9, FAM177B, DSEL, SYNPO2, PCDHA13, STK38, EIF4A2, ZDHHC18, TGM3, MB21D2, KDM2A, ZFP91, TSPAN18, MED12L,
NPAS2, IP6K1, RAPGEF4, TRERF1, PLAG1, FASTK, PRKAA1, ABR, TSHZ3, HECW2, RICTOR, PGM2L1, ZFYVE9, SHTN1, ZNF516, NCKAP5, VAMP3, PDIK1L, SNIP1, SMCR8, VPS35, BAG5, RPS6KA2, MTMR10, PDE5A,
DCUN1D3, KLF6, PLXNC1, AFTPH, NEUROG1, ADGRL2, BTG1, NPY2R, RIN2, TNRC6B, SH3KBP1, UBXN2B, HS2ST1, ADAMTS18, RNF111, RAB1A, STK33, STK39, PSD, ZNF445, PRR5L, KCNQ5, CAMSAP1, ABCA1, LPGAT1,
TSC1, LRRC8B, TMEM196, MAPK1, SMARCD2, RBMS3, CRCP, BMP3, EOGT, NKX6-1, SRPK2, B4GALT5, FRK, ZNF831, FAS, CYB561D1, NRBP1, FOXP1, HGF, ZBTB46, TENT5B, ID4, DOCK4, SECISBP2L, GRIN2A,
PCDHA5, BTAF1, RAP2B, GOLGA8F, ARID5B, NCKIPSD, AKAP1, ATG16L1, MECOM, PRUNE2, RP1-170O19.20, FBXO48, SATB1, DLG5, BOD1L2, ARID4B, INHBA, ZBTB20, KALRN, WNT7B, EPHX4, WBP1L, SMOC1, HOXD1, SAMTOR,
PLCB1, VCF1, PRRT3, GRK6, C22orf31, PHF14, BARHL2, VSTM2B, PPP2R5A, HIC1, PFN1, DDX6, WDR1, NHSL2, IREB2, PPP2R5E, KLF12, CBLN2, VTI1A, PTCHD4, CACNA1C, ABCD3, SEC24D, NPTN, EIF4E3,
SDC1, ITCH, IRX4, EYA1, IGF1, LRCH1, BNIP2, NBEA, STX12, ABCB7, GAREM1, PCDHAC1, AGO1, TENT2, NCKAP1, PRKACB, INO80D, PROX1, CREBRF, TMEM250, ZFAND5, PCDHA10, DLX1, CLIP1, PLXNA4,
ROBO2, PCDHA2, IGSF3, RGS21, ZFAND6, HNRNPF, KLHL28, STAMBPL1, GIGYF1, ACSL4, MRTFB, FOXF2, LONRF3, PCDH10, GPR137B, R3HDM2, UNC13A, APOLD1, NALF1, MLEC, REST, FBXW11, DPYSL5, SNX27, NR3C2,
CNKSR2, PCDHA6, TRIM23, RNF19A, RASSF2, TENT5A, CPEB1, MEMO1, SERINC3, HIPK3, C3orf70, HECTD3, PHTF2, ADAM12, POU3F2, B3GALNT2, SFMBT1, RALGPS1, FAT3, CBFB, STRN3, STAM2, TBK1, CNOT7, GTF2A1,
ZNF367, KLHL20, RFX4, PTP4A1, ARFGEF1, CCND2, ARL8A, TBC1D8, LGALSL, EXOC6B, CPD, FBXO28, ANO1, PCDHA3, ZBTB10, RAB21, TXLNA, C21orf91, ARAP2, EGF, RELCH, NME7, HS3ST5, TUB, HIF1A,
SLC9A1, SMAD5, REEP1, PCDHA11, EMX2, FHIP1A, EPC2, BICD1, INSIG2, PCDHA7, ATP2B2, VAPA, PCDHA12, PIKFYVE, CCNT2, TNRC6A, SKIDA1, IL1R1, TET3, GPCPD1, RASA1, CRACD, PPM1A, APPL1, PLCL2,
SOCS5, DCP2, ATP6V1B2, HSPA2, RAB2B, JARID2, CAMSAP2, FGF10, MEF2A, MAP4K3, MLLT10, ATXN1L, MAN1C1, JADE1, SLC37A1, TNPO2, RBMS1, NFIC, GOLGA6C, ARK2C, SLC6A11, ITPRIPL2, ZER1, SUN1, FBXO36,
TNIP1, CNOT6, FAM43A, RP11-676J12.7, HRK, ATP2C1, UTY, MSMO1, SKIL, FKBP15, SEPTIN7, AGPAT5, HOXA9, LMLN, CCDC144A, FOXD4L4, BPTF, PIK3R3, ANKRD34A, GDA, CSF2RB, PCDHA9, PCDHA4, KHDC4, RCOR3,
LRIG1, WRNIP1, ARRDC4, DKK3, MDFIC, CDH20, TNFRSF1B, CLTC, ZFPM2, KCNV1, MAP2K3, THBS1, CHMP4B, LBH, LLGL2, LEMD3, INHBB, FGF6, PRC1, MYBL1, MIER3, MID1IP1, CLCN6, EMSY, KDM6A,
UBAP2L, PIK3CA, RAPGEF2, PPP1R15B, SMARCA2, CYLD, CCN2, INO80, KCNK10, AFF1, FUT9, USP33, ACTN1, NPFFR2, ULK2, NUDT13, NUP54, DNAJB1, GTF2H1, ATXN7, SEC11A, PTGES3, CEP55, EFR3A, AMMECR1L,
RRAGD, AEBP2, FOXD4L1, FXR1, SAMD4A, MAPK6, HAVCR1, RUNX1T1, RDH12, CS, GABRB2, PCDHA8, KLHL17, CEP350, SLC6A6, GNAQ, FAM76B, NACC1, CREBL2, SLC24A4, SYNM, PNRC1, PTPRG, EIF4G2, ARC,
PI15, SYT11, MTMR6, ADIPOR2, MMGT1, B4GALT2, DYNLL2, PPFIA2, PPP6R3, YTHDF2, DENND1A, BRWD3, CNOT6L, SLC49A4, EPG5, SMOC2, DBN1, PHLDA3, PLAA, NCALD, EHBP1, SCN3A, CUL5, SLC2A4RG, USP12,
G3BP2, SV2A, DIRAS2, GOLGA8B, ADNP, FRS2, SEC61A2, PXDN, MGAT5, THSD7A, MTCL1, ABHD17C, DENND6A, PHAF1, WNT3, SPATA2, ITPKB, CCDC6, SCN1B, MIER1, SPTSSA, CASTOR1, ARHGAP12, YIPF6, HOXA5,
WIPF3, DIPK1A, NAV3, SLC17A6, TRPC3, KCNS2, PITX1, ETV5, TMEM63B, ASB7, CARMIL1, KLHL3, SIRT5, LNPEP, NPEPL1, PDE7B, ADD3, S100PBP, SAMD8, CCDC126, ARHGEF26, SH3D19, KPNA3, MFSD6, POU4F1,
GRB10, WNT10A, ANO3, CLCN2, SLC25A12, GULP1, DGKE, CGN, FZD6, GOLGA6D, SPART, SLC9A2, SCN4B, XYLT1, SULF1, PCDHA1, CAPRIN2, AL590483.1, STK35, PCBD2, VPS37A, MSI2, CHD5, GFPT1, EPN2,
REEP3, RIC3, STX18, LSM12, PHAX, NBEAL2, POSTN, WBP2, RUNX3, PRKX, MICAL2, ARHGAP11A, TXLNG, PHF20, KLHL11, LCLAT1, MOSMO, DNAAF9, HNRNPUL1, PIANP, PCGF5, KIF13A, GOLGA6A, TGFBRAP1, EXOC5,
MBD6, MID1, UCP3, WWP1, TMEM64, SLC6A8, KATNAL1, MAP3K12, BCL3, RAB34, TOR1B, DMXL2

Score weaker than -0.2, or not scored (565):
STIMATE, KNTC1, KIF1B, HYCC2, GLTP, GRM4, PPP4R4, SV2C, MCC, BACE1, HNRNPUL2, EPHB3, KLF2, PAX6, FLNC, THRA, UBE2D3, LRRC40, VGLL3, IL1RAP, DDX3X, KIAA1671, ZNF827, WNK3, VCPIP1,
AGO3, ITGA11, IVNS1ABP, SRGAP3, SPHK2, SPEN, ENC1, PTPRD, OCRL, TBCEL, ERBB4, DNAL1, TLCD5, RALGPS2, FAAP24, KNSTRN, EGFLAM, SMURF1, TIPARP, SLC25A34, SLC48A1, HLF, SYNCRIP, DOCK3, SH3PXD2A,
BLTP3B, TAF4, AL020996.1, CDC42BPA, CHD2, FNBP1L, RNF2, HDAC7, NOL4, SGMS2, DKFZP779J2370, TACC1, GALNT1, TTC9, RPRD2, RASGEF1A, ORC2, ANKRD12, MAGI2, AAK1, ANKIB1, NANP, SPTY2D1, MBD2, ILDR1,
MED13, AIDA, SOWAHB, PTPN21, RBFOX2, CEP170, ARIH2, ZNF654, UBE2A, KCTD16, CELF1, TTYH3, CCDC149, NAPB, SLC22A3, ANKRD29, TMEM59, KIAA1217, TRPM3, DCUN1D1, IL1RAPL1, DLC1, ZNF704, EVI5, NRK,
SACK1F, GOLGA6B, PARM1, TMEM47, KRAS, DUSP7, USP13, SCN2A, JCAD, IGSF10, SEL1L3, SLC2A1, TM9SF3, SNX18, DHX33, OTUD7B, SGCD, GARRE1, TMEM132B, SIVA1, GRAMD1B, TBC1D12, TNRC6C, VPS53, PDE3B,
PCDH12, SESN3, ZNF804A, RLIM, SYT2, CC2D1A, ETNK1, MECP2, BICC1, CDC73, FOSL2, MCTP1, S1PR2, MACF1, ARID1A, UBN2, DSCAM, INSIG1, MED13L, SMURF2, GATAD2B, KCNC4, DDA1, TARS1, PPP6R2,
SLMAP, CAB39, PURG, CARD10, IGF2R, TRPM6, SLC35E2B, PCDH7, GLIS2, ZC3H10, KIF3A, CADM4, PEX5L, TMEM106B, FAM168A, CD164, MAML1, TBR1, ABI2, SHC3, SPATS2L, COX15, PP13439, RNF216, NR1H3,
LIN9, EIF4E, CREBZF, PTPN14, SRPX2, TP53INP1, SMG1, HEY2, COL1A2, SACK1G, TPRG1, SMARCE1, DCBLD2, SOX12, PARP8, ZNF710, VAV2, NCF1, FBXO32, LIN28B, G2E3, NEUROD4, NUAK1, GNB1L, YAF2,
LPP, VSIG10L, CCSER2, NEURL1B, GIT2, MTMR12, KCNH5, FAM20B, AZIN1, GHR, RBM20, ZFYVE26, NHS, TGM5, EXT1, CD84, HHIP, SLC25A44, RACGAP1, ITGA2, PHACTR4, SIPA1L1, CSNK2A1, KCNK2, SOX5,
ST8SIA4, LZIC, ONECUT1, CAND1, PARVB, BRWD1, RAB5B, KICS2, CCDC88A, SOX6, SPATA12, RP11-766F14.2, ATP1A2, ZIC5, FNDC3B, DCAF7, ZDHHC2, BMP2K, ADCY9, TMEM236, MAPK8, MARK2, NUS1, SUZ12, UNC93B1,
TFCP2L1, MIB1, USP37, HNRNPA1, SNPH, FEM1C, WNK1, MBNL3, LRCH2, MED26, MICAL3, EFNA5, PACS1, DDHD1, RIMKLA, YIPF5, PCDH1, LINC03040, HSPBAP1, ZRANB2, ZBTB7B, L3MBTL3, MYPN, LRRK1, HMGCS1,
KCNC2, CDH11, WDR26, RAPH1, PDE4A, VSIG10, NOCT, LSAMP, FBXO10, LVRN, LIMD2, NEK10, MN1, PITPNM2, ADGRL3, MAPK14, GLCCI1, FRMD6, FURIN, VANGL1, RNF44, SLC12A7, SAR1A, UBE2D2, CCER1,
ASXL2, WDFY3, PEA15, TLN2, TPCN1, CBLB, CSMD1, SLIT1, CHRNB2, RPAP3, MAP3K1, WNT1, GPBP1, RABGAP1, EBF2, COQ6, SLC16A7, EBF1, NLK, MLLT6, ANKRD13C, VAT1L, VPS37B, KAZN, TBX18,
SEC61A1, TFDP2, CFL2, RAD51D, KDM2B, TOM1L2, CDK13, ASIC4, CCNA2, ALPK2, ATP10A, NF1, TMEM245, DIP2A, ZNF469, RTN4RL1, HIPK1, SEMA6D, LRRTM2, FBXO40, CISD3, SHROOM3, PGK1, ACER2, SPIRE1,
RPS24, ZNF609, GPRIN3, ETV3, ZNF70, YTHDC1, WDFY2, TENT5C, ZBTB47, DYNC1LI2, SLF2, NRARP, DNMT3A, RAD23B, LRIG3, HDAC4, KCNJ6, RSPH10B, CSNK1G1, MAP3K2, HAPLN4, CSE1L, NRBF2, FZD3, ZNF800,
USP8, PHLDA1, TGOLN2, AR, ITGB3, TMEM167B, NPAS3, FRAS1, SH3RF3, SCML2, GNPTG, ACSBG1, RGMB, VKORC1L1, CPEB3, YY1, CPPED1, RAPGEFL1, KPNA4, POU2F1, EPGN, HCFC2, ADAMTS17, SOCS6, CELSR1,
B3GALT5, BCL7A, LMBR1, LRP12, HOXD4, ARFGEF2, PHLPP2, CBX6, EEIG1, FAM234A, MIPOL1, SAR1B, ITGA6, MAP1B, PTPA, SGCB, NUFIP2, ATG14, PPIG, PHF12, BCL2L11, SORL1, CADM2, EPB41L5, ATP11A,
ARHGEF12, CAB39L, RAB14, UHRF2, NACC2, EEA1, RXRA, DNAJB14, MEF2C, TSPOAP1, NUDCD3, THRB, SIX1, SNTG1, MPRIP, ATRX, ETV1, WEE1, BEND3, SCARF1, SCUBE3, GGA1, RIMS2, SYN1, NEK9,
ADAMTSL3, GMFB, ALG14, PFKFB3, HDLBP, ARHGAP5, SEC22A, KIT, SOX21, TNKS, DICER1, EPC1, BSN, SLC2A13, ZEB2, SPRY3, RFX1, SIK3, PSAP, MEF2D, TMEM25, MINK1, ELOA, PRKAA2, ASAP2,
CNTNAP5, RNF130, KCNH1, NKRF, GPR153, ZBTB14, PI4KA, HNRNPU, CASTOR2, YES1, HNRNPD, WBP4, FNDC3A, NKAPD1, ACADSB, GAPVD1, DOCK5, IL6ST, CALD1, NRDC, SLC67A2, VGLL4, SETD9, SPRYD3, PRR14L,
CPEB4, COL19A1, UBN1, NFATC2, HSPA4L, PIK3C2A, ZNF644, EGR3, IKZF1, CBX7, SPRED2, MTUS1, MIGA2, HIP1, CALM1, CRMP1, TRABD2B, CAPRIN1, DAG1, HEG1, MYT1L, PLXDC2, ERBB3, OSBPL6, CBFA2T2,
NUP37, CHST7, CSPP1, ZBTB39, CECR2, ZHX3, LUZP1, DDI2, MEX3A, RAB4A, SLC35H1, UHMK1, ZNRF3, MON2, KIF13B, ZNRF2, DENND4C, RAB23, ACP1, PTK2B, USP6, HIPK2, AK3, TGM2, PLCL1,
C5orf24, LIF, ARHGAP32, MTARC1, CASZ1, MTF2, BLCAP, NGDN, MASTL, CDK19, RGP1, TMEM151B, SLC27A1, SCN8A, PPARA

microRNA family: miR-19-3p (seed GUGCAAA)
Members: hsa-miR-19a-3p UGUGCAAAUCUAUGCAAAACUGA; hsa-miR-19b-3p UGUGCAAAUCCAUGCAAAACUGA
